GO term: L-tyrosine biosynthetic process
Species: Caenorhabditis elegans
Database: Gene Ontology annotations
Description: The chemical reactions and pathways resulting in the formation of tyrosine, an aromatic amino acid, 2-amino-3-(4-hydroxyphenyl)propanoic acid.
Identifier: GO:0006571
Synonyms: tyrosine anabolism; tyrosine biosynthesis; tyrosine formation; tyrosine synthesis
Parent terms: is a aromatic amino acid biosynthetic process; is a erythrose 4-phosphate/phosphoenolpyruvate family amino acid biosynthetic process
Aspect: biological process
Evidence codes: IBA biological aspect of ancestor; IDA direct assay

Genes annotated directly (1):
- pah-1 (Phenylalanine-4-hydroxylase): involved in, IDA PMID:20480196; IBA
